retrograde trans-synaptic signaling by nitric oxide, modulating synaptic transmission (GO:0098925)
Mus musculus, miEAA, GO Annotations indirect mature

microRNAs (1):
mmu-miR-425-5p
